# monoatomic cation transmembrane transporter activity

Organism: Gallus gallus
Source: Gene Ontology annotations
Aspect: molecular function
Further genes annotated only to more specific terms: 480
Evidence codes: IEA electronic annotation

Enables the transfer of cation from one side of a membrane to the other.

Genes annotated directly (1):
- PKD2L1 (polycystin 2 like 1, transient receptor potential cation channel): contributes to, IEA

Genes annotated directly: enables, IEA (24):
A0A8V0YTN5 A0A8V0YTP2 LOC100859230 MCOLN1 MCOLN2 MCOLN3 SLC12A1 SLC12A2 SLC29A4 SLC30A1 SLC30A10 SLC30A2 SLC30A3 SLC30A4 SLC30A5 SLC30A6 SLC30A7 SLC30A8 SLC30A9 SLC41A1 SLC41A2 SLC41A3 SLC5A1 TRPM1

Identifier: GO:0008324
Synonyms: transmembrane cation transporter activity
Parent terms: is a monoatomic ion transmembrane transporter activity
Child terms with annotated genes: monoatomic cation channel activity (286); proton transmembrane transporter activity (117); solute:monoatomic cation symporter activity (85); ATPase-coupled monoatomic cation transmembrane transporter activity (41); monoatomic cation efflux transmembrane transporter activity (1); metal ion transmembrane transporter activity (368); amino acid:monoatomic cation antiporter activity (2)
